ZNF772 (zinc finger protein 772)
Homo sapiens, ChEA3 tissue library, endocrine glands

Content: genes co-expressed with the factor in samples of this tissue

Co-expressed genes (300):
BIRC6, PCM1, DENND4C, DMXL1, ZNF471, BAZ2B, ALMS1, MTR, MKRN5P, ERVW-1, KDM4C, BMP2KL, LCLAT1, HECTD1, KMT2C, GOLGB1, B4GALNT2, HERC1, CHD6, MON2, CAPN7, UTRN, CPLANE1, SETX, PPP1R8P1,
LRBA, RALGAPA2, VPS13C, RALGAPA1, ARID1B, MDN1, TOGARAM1, DDHD1, RANBP2, TIGD1, CEP128, VPS13D, KIAA0825, TRRAP, UBE2CP1, BLTP1, USP34, RP11-317B17.4, ZNF460, RP11-124L9.2, RELCH, MYO9A, FOCAD, NOPCHAP1, NMNAT1P1,
HLA-DPB2, SPTLC3, FBXO15, CEP192, NDUFB4P6, SLC2A3P2, UBR3, YBX1P3, ZNF91, UBE3A, ITSN2, CFAP69, NCOR1, PATJ, CDK13, SHPRH, ATP9B, AC003989.4, ZNF736, N4BP2, HTR1DP1, APOL4, RUFY3, MACF1, WDR7,
STK33, MYCBP2, PHB1P2, HECTD4, FER, DOP1A, RP11-17E4.1, LRIG3, NDUFA3P2, RPL17P17, FAT4, USP9X, RIMBP3, PPEF2, NIPBL, SPG11, NBAS, AKAP13, AC104058.1, NCOA2, KDM3B, CHD9, RP11-289A15.1, SCAF8, AFDN,
RP11-9J18.1, AC124312.1, RIF1, AC003989.3, CRYBG3, MAGI3, DOCK11, DOCK1, ATXN1, RAB11FIP1P1, ALPK1, MPDZ, CFLAR, WDFY3, ERCC6, DICER1, AP000769.1, SYNE2, MED13L, ANKRD36C, RP11-342L8.2, RP4-620E11.4, ATP1B1P1, SNX13, FRK,
ADGB, CTD-2553L13.7, PHF3, RABGAP1L, ANKRD36B, ZNF84, PBRM1, ZNF354B, RP11-98J23.1, AF131215.1, DDX10P1, RANBP17, RP11-162G10.1, FARP1, AC005042.2, RPAP2, AC008072.1, RAPGEF2, SMAD2, BBS9, NSD1, SMG1P1, PTPRG, FBXO25, BRWD1,
TASOR2, LNPEP, ZNF676, RREB1, CAPS2, ZFYVE9, HIPK1, NRSN1, METTL21AP1, PHB1P6, TNKS, ZNF106, NKTR, HYDIN, ADAM32, RP11-848G14.5, ZNF132, RP1-3E10.2, HERC2, BPTF, GTF2I, NFIB, FSIP2, SNRPGP18, FNDC3A,
MAP3K1, CDCA4P1, NONOP2, PBX1, RP11-106E7.1, MAGI1, UGGT2, KIAA1671, AC006994.1, TIMM9P2, INTU, ZNF148, RP5-1041C10.3, AKR1B15, AFF1, DNM1P47, TNRC6B, CEP350, CYP51A1P3, INO80D, CTD-2339M3.1, FAM228B, ANKRD20A19P, DYNC1H1, TRIM2,
ZNF250, ZZZ3, DDX3P1, RP11-320P11.1, AC026348.1, RABGAP1, ADGRL2, ELF2, NF1, TULP4, OMG, OTUD4P1, CLASP1, PRELID1P3, EXOC4, ZNF782, FCRL5, GTF2IRD2B, LRP6, ZNF507, UBN2, CCDC7, RP13-36G14.3, SFT2D2, THADA,
AVL9, ZSCAN30, TRAPPC3L, NR3C2, SNTB2, TRPS1, VPS13B, AC024560.3, BICRAL, ZNF480, SACK1B, CLDN20, ULK4, PIKFYVE, HYDIN2, ZNF721, VPS13A, REL, N4BP2L2, LRRC37A4P, MAP3K2, SASH1, FCF1P5, IQCF3, ZNF407,
SPEN, ITGA9, MAB21L2, GAPDHP39, POLR3DP1, PIK3R4, ZNF808, ZNF727, RP1-179N16.3, MYO5C, RP11-73E6.2, NR2C2, KIAA1328, RPL12P20, TASOR, SORL1, ZNF621, EFCAB6, ZBTB20, RP11-712B9.6, CNOT1, SMG1P3, CCDC122, CUBN, RAPH1,
RP11-147L13.7, RP11-174F8.1, SLC22A25, HIPK3, REV1, PPP6R3, UNC5C, TMED8, GTF3C1, DYRK1A, LRIG2, ANKRD36, RP11-476C8.2, SMCHD1, ZNF649, ALDH7A1P1, ZDHHC21, NFIA, EVI5, FBN1, FNTA, RP11-274B21.1, PRH2, EIF4B, FNDC3B
